# immunodeficiency 129

Organism: Rattus norvegicus
Source: Rat Genome Database disease ontology annotations
Evidence codes: ISO sequence orthology

A T cell deficiency that is characterized by recurrent bacterial, viral, and fungal infections beginning in the first or second decades of life and that has material basis in homozygous mutation in the RHOH gene on chromosome 4p14.

Genes annotated directly (1):
- Rhoh (ras homolog family member H): ISO from OMIM; ISO from ClinVar PMID:25741868

Identifier: DOID:0061094
Synonyms: epidermodysplasia verruciformis 4; epidermodysplasia verruciformis, susceptibility to, 4; EV4; IMD129
Parent terms: is a T cell deficiency; is a epidermodysplasia verruciformis
